OMIM Gene-Disease Associations
Organism: Homo sapiens
Source: Harmonizome
Disease- or phenotype-causing gene mutations for heritable human diseases or phenotypes curated from biomedical publications

homocystinuria-megaloblastic anemia, cblg complementation type: MTR
{osteoporosis, postmenopausal}: COL1A2
  Metabolic disorder associated with fractures of the femoral neck, vertebrae, and distal forearm. It occurs commonly in women within 15-20 years after menopause, and is caused by factors associated with menopause including estrogen deficiency. (Experimental Factor Ontology, EFO_0003854)
{kala-azar, susceptibility to, 3}: KAZA3
hydatidiform mole, recurrent, 2: KHDC3L
gallbladder disease 3: GBD3
seizures, benign neonatal, 1: KCNQ2
corneal dystrophy, gelatinous drop-like: TACSTD2
fanconi anemia, complementation group a: FANCA
exocrine pancreatic insufficiency, dyserythropoietic anemia, and calvarial hyperostosis: COX4I2
meningioma, sis-related: PDGFB
split-hand/foot malformation 6: WNT10B
{colorectal cancer, susceptibility to, 1}: GALNT12
arthrogryposis, lethal, with anterior horn cell disease: GLE1
aicardi-goutieres syndrome 5: SAMHD1
{graves disease, susceptibility to, x-linked}: GRDX
ciliary dyskinesia, primary, 1, with or without situs inversus: DNAI1
arthrogryposis multiplex congenita, distal, type 2b: TNNI2
atrial septal defect 8: CITED2
?mental retardation, x-linked, syndromic 12: MRXS12
erythrocytosis, familial, 2: VHL
leopard syndrome 1: PTPN11
abdominal obesity-metabolic syndrome 1: AOMS1
cerebellar ataxia, deafness, and narcolepsy, autosomal dominant: DNMT1
{patent ductus arteriosus, susceptibility to}: PDA1
skin fragility-woolly hair syndrome: DSP
thrombocytopenia 4: CYCS
microphthalmia, isolated 4: GDF6
glaucoma 1, open angle, f: ASB10
{creutzfeldt-jakob disease, variant, resistance to}: HLA-DQB1
glaucoma 1b, primary open angle, adult onset,: GLC1B
